Gene set: Increased Susceptibility To Pharmacologically Induced Seizures MP:0002906
Species: Mus musculus
Database: Enrichr library MGI Mammalian Phenotype Level 4 2024
Set type: genes associated with a phenotype
Resource: http://www.informatics.jax.org/

Genes (113):
Elfn2, Grik5, Lgi1, Syngap1, Szt2, Kcnh3, Npy2r, Igsf9, Atp1a3, Grm7, Mbnl2, Ryr2, Sipa1l1, Prrt2, Pde8a, Mecp2, Adamts4, Eml1, Htr2c, Grm5, Arx, Grik2, Gdi1, Slitrk3, Kcnk2,
Slc18a3, Rogdi, Akt3, Fgf7, Gal, Kcnc2, Fgf14, Gfap, Zbtb20, Oprd1, Bhlhe40, Glra1, Serpine2, Kcnt1, Gabra1, Kcnip1, Htr1a, Glra3, Gabrb3, L2hgdh, Lrrc4b, Htr4, Cdk5r1, Gsg1l, Prickle2,
Plaur, Cacna2d2, Hcrtr1, Tubg1, Plppr5, Scn2b, Ap3m2, Slc12a6, Drd2, Nr4a3, Gabrg2, Plcb1, Letm1, Slc1a3, Coq8a, Slc4a3, Lhx6, Prickle1, Amph, Kcna1, Rbfox3, Cit, Atp6v1b2, Kcna2, Htr7,
Scn1a, Ecpas, Fzd9, Ptpro, Mt3, Phf6, Impa1, Slc9a6, Hcn2, Nos2, Chrna4, Neurod2, Avpr1b, Efhc1, Cntn2, Pdyn, Alg13, Slc12a5, Slc1a2, Nrp2, Arhgap32, Faim2, Mc2r, Lamp5, Kcnj6,
Cacna1a, Baiap3, Stam, Cnr1, Klk8, Slc10a4, Elfn1, Npy, Kcnq2, Plcl1, Cln3, Ptgs2, Bsn
